Structure: embryonic peripheral glial cell 1
Species: Drosophila melanogaster
Database: Alliance of Genome Resources curated wild-type expression
Description: Embryonic peripheral glial cell associated with the intersegmental nerve (ISN). It is the most medially located peripheral glial cell, close to the transition zone between the CNS and the PNS (exit area). It develops from neuroblast 1-3 (von Hilchen et al., 2008) and gives rise to a wrapping glial cell (von Hilchen et al., 2013).
Identifier: FBbt:00110104
Synonyms: ePG1
Parent terms: is a exit glial cell; is a ectodermal derivative; is a embryonic peripheral glial cell

Genes expressed here (4):
- bero (belly roll): (embryonic stage 13, RNA in situ) PMID:18077143; (embryonic stage 15, RNA in situ) PMID:18077143; 3 more
- Fie (Fire exit): (embryonic stage 14, in situ reporter) PMID:18077143; (embryonic stage 16, in situ reporter) PMID:18077143; 6 more
- nej (nejire): (embryonic stage 15, in situ reporter) PMID:21213301
- zfh1 (Zn finger homeodomain 1): (embryonic stage 16, immunohistochemistry) PMID:19745814; (embryonic stage 14, immunohistochemistry) PMID:19745814; 1 more
